Organism: Danio rerio
Source: Gene Ontology annotations
Aspect: molecular function
Evidence codes: IEA electronic annotation

Genes annotated directly (1):
- alkbh4: enables, IEA

GO term: DNA N6-methyladenine demethylase activity
Catalysis of the reaction: 2-oxoglutarate + an N6-methyl-2'-deoxyadenosine in DNA + O2 = a 2'-deoxyadenosine in DNA + CO2 + formaldehyde + succinate.
Identifier: GO:0141131
Synonyms: DNA N(6)-methyladenine demethylase activity
Parent terms: is a 2-oxoglutarate-dependent dioxygenase activity; is a DNA demethylase activity
